Pathway: complement system pathway
Species: Homo sapiens
Database: Rat Genome Database Pathway Ontology annotations
Description: The complement system is an important effector of innate and also of humoral adaptive immunity. It consists of three biochemical cascades that are differently initiated but share similar late steps and effector functions. The complement pathway and the coagulation cascade are connected in a cross talk.
Identifier: PW:0000502
Parent terms: part of innate immune response pathway; part of humoral immunity pathway
Child terms with annotated genes: classical complement pathway (3); lectin complement pathway (1)
Evidence codes: IEA electronic annotation; ISO sequence orthology

Genes annotated directly (1):
- CD55 (CD55 molecule (Cromer blood group)): IEA from KEGG; ISO PMID:10929073

Genes annotated directly: IEA from KEGG (68):
C1QC, FGA, KLKB1, F7, VWF, F5, CFD, MBL2, CFH, FGB, C8B, BDKRB2, F11, PROS1, F2R, SERPING1, SERPINA5, C8A, F9, MASP1, CPB2, THBD, C4B, C6, CFB,
SERPINF2, PLAU, F3, A2M, CD46, C3AR1, CD59, C5, C9, FGG, BDKRB1, PROC, MASP2, F2, F13B, CR1, F13A1, TFPI, SERPINA1, SERPIND1, C7, PLAT, PLG, C4A, PLAUR,
F10, F12, KNG1, C4BPB, C1S, F8, CFI, C1QB, SERPINC1, C1QA, C1R, C5AR1, SERPINE1, C8G, C4BPA, C3, C2, CR2

Further genes annotated to more specific terms (1):
- CRP (C-reactive protein)
